Organism: Rattus norvegicus
Source: Rat Genome Database disease ontology annotations
Evidence codes: ISO sequence orthology

Genes annotated directly (2):
- Tgfbr1 (transforming growth factor, beta receptor 1): ISO from OMIM; ISO from ClinVar PMID:10025408
- Tgfbr2 (transforming growth factor, beta receptor 2): ISO from ClinVar PMID:16928994

Disease: Loeys-Dietz syndrome 1
A Loeys-Dietz syndrome that has material basis in heterozygous mutation in the TGFBR1 gene on chromosome 9q22.
Identifier: DOID:0070235
Synonyms: AAT5; familial thoracic aortic aneurysm 5; familial throacic aortic aneurysm 5; Furlong syndrome; LDS1; Loeys-Dietz syndrome, type 2A
Parent terms: is a Loeys-Dietz syndrome; is a thoracic aortic aneurysm
